Organism: Mus musculus
Source: Gene Ontology annotations
Aspect: molecular function
Evidence codes: IBA biological aspect of ancestor; ISS sequence or structural similarity

Genes annotated directly (1):
- Tgds: enables, IBA

Shown not to apply (1):
- Tgds : enables, ISS

GO term: dTDP-glucose 4,6-dehydratase activity
Catalysis of the reaction: dTDP-glucose = dTDP-4-dehydro-6-deoxy-alpha-D-glucose + H2O.
Identifier: GO:0008460
Parent terms: is a hydro-lyase activity
